GO term: hydrolase activity, hydrolyzing N-glycosyl compounds
Species: Gallus gallus
Database: Gene Ontology annotations
Description: Catalysis of the hydrolysis of any N-glycosyl bond.
Identifier: GO:0016799
Parent terms: is a hydrolase activity, acting on glycosyl bonds
Child terms with annotated genes: ADP-ribosylarginine-[protein] hydrolase activity (1); NAD+ nucleosidase activity (2); purine nucleosidase activity (1); DNA N-glycosylase activity (12); NAD+ nucleosidase activity, cyclic ADP-ribose generating (3); ADP-ribosylserine-[protein] hydrolase activity (1); ADP-ribosylglutamate-[protein] hydrolase activity (1)
Aspect: molecular function
Evidence codes: IEA electronic annotation

Genes annotated directly: enables, IEA (4):
- NEIL3 (nei like DNA glycosylase 3)
- UNG (uracil DNA glycosylase)
- MAN2A1 (mannosidase alpha class 2A member 1)
- NEIL2 (nei like DNA glycosylase 2)

Further genes annotated to more specific terms (17):
ADPRH, ADPRHL2, BST1, CD38, MBD4, MPG, MUTYH, NEIL1, NTHL1, OARD1, OGG1, PCNA, QNG1, SARM1, SIRAL1, SMUG1, TDG
